ZNF701 (zinc finger protein 701)
Homo sapiens, ChIP-Atlas target genes

Method: ChIP-seq peaks within 5 kb of the transcription start site, averaged over public experiments; at most 1,000 genes are listed

Genes ranked by mean peak score (245):
DMAP1, GTPBP6, LOC102724652, CRYAA, STRN4, FKRP, COL23A1, ACACA, MTRNR2L1, FRG2C, CNOT3, KPNB1, DUX4, SAR1B, MIEF1, USP17L22, USP17L20, CCDC200, STAT6, TEX19, CASC3, RHOXF2B, RHOXF2, ZNF260, NPDC1,
NFKBIL1, ENTPD2, DDX39B, ATP6V1G2, MYO3A, MC5R, RASA4B, CYP4F11, FCMR, NF1, FRG2, ETS2, KANSL1, LINGO1, NRL, DCAF11, LGR6, SPSB1, DBF4B, STX16, SPDYE14, SPDYE10, GNG8, ZNF790, ZNF233,
ITGB3BP, EFCAB7, HDDC2, TLCD5, ZNF829, ZNF568, OPRL1, SPACA6, MAN2B2, IRX3, PTGR3, TSHZ1, POLR2J3, SPAAR, IRF9, WASF2, PLEC, PARP10, NUF2, WNT7B, ARHGAP5, PROZ, ZCCHC24, CATSPERG, ANO5,
ZNF383, PTPRU, KRT6C, ODAD2, TMEM187, HCFC1, DNAJB12, NTN5, SPRING1, RNFT2, ZNF527, ERVH48-1, PLXNA4, FHIT, ARFGEF2, ZNF566, C3, UBE2QL1, SMAP2, PRKAR1A, CDON, VPS13B, ZCCHC9, SLC22A7, ADARB1,
DDX3X, ZNF345, HEXIM1, CCDC187, ZNF773, ITPKC, COQ8B, GBA1, BICC1, FSCN2, GPR137, ZNF529, ZNF382, DLGAP3, RSPH4A, EPB41, NME1-NME2, NME1, AXL, PAXBP1, LBX1, SLC35E2B, ZNF565, ZNF146, ZMPSTE24,
ZNF780A, NEO1, RAB7B, SYNCRIP, ART4, BTN3A2, ZFP36, PLEKHG2, DSTYK, XRCC1, PINLYP, KCNAB3, CNTROB, TSC22D4, NYAP1, MLLT1, MAD2L1BP, LKAAEAR1, GTPBP2, CT45A9, CT45A8, CT45A2, GAGE2C, GAGE2B, GAGE2A,
BCL9, ARSA, LRFN3, DHRS13, ATXN7L2, SH3BP4, JPH2, COL6A1, CD300A, FOXK1, AUNIP, USP17L21, USP17L12, USP17L11, ZNF850, SPRY3, PLXDC1, ZSCAN22, ZNF585B, ZNF573, DNASE1L2, ZNF571, ZNF540, GAGE12J, GAGE12G,
GAGE12D, SCN1B, PRRT4, NR2F1, GMNN, FBXW4, BASP1, ASGR1, USPL1, HMGB1, CACNB3, TMEM248, LTA4H, ECE1, CADM4, PRDM6, PPARGC1A, ABR, P3H3, THAP10, SCGB1C1, PKM, LRRC49, CPN2, UBE2I,
C2CD2, ZFP37, SLC22A12, PIGQ, NHLRC4, ST7, SOX8, RPL37, LMF1, BTN2A2, ZNF793, IDS, VSIG10, LYPD5, ASGR2, PTPRZ1, ZFP30, ATP12A, SIM2, WSCD1, ACTN2, ZNF180, FGD3, MYEOV, TRAPPC9,
UPK3BL1, RPL24, PLK5, ZMIZ1, DEDD, BTN3A3, CASP7, MBD1, ADGRG1, GALNT15, ZNF221, SURF4, CIC, ADAMTS10, DEGS2, TMEM98, RASD2, SELL, RNF220, CDRT4
